Gene set: HP_LOSS_OF_FACIAL_ADIPOSE_TISSUE
Species: Homo sapiens
Database: MSigDB 2026.2.Hs, Human Phenotype Ontology
Description: Loss of facial adipose tissue. Loss of normal subcutaneous fat tissue in the face. [https://orcid.org/0000-0002-0736-9199]
Exact source: HP:0000292

Members (9):
LMNB2, ZMPSTE24, POLR3A, ERCC6, KCNJ6, PPARG, ERCC8, CIDEC, PSMB8
